Organism: Homo sapiens
Source: miEAA, GO Annotations indirect mature

microRNAs (759):
hsa-miR-6864-3p, hsa-miR-3186-3p, hsa-miR-19a-5p, hsa-miR-10a-5p, hsa-miR-6506-5p, hsa-miR-125a-3p, hsa-miR-196a-3p, hsa-miR-7158-3p, hsa-miR-6799-5p, hsa-miR-3940-3p, hsa-miR-2276-3p, hsa-miR-593-5p, hsa-miR-6776-3p, hsa-miR-8065, hsa-miR-4310, hsa-miR-193b-5p, hsa-miR-548ab, hsa-miR-4799-3p, hsa-miR-561-5p, hsa-miR-185-5p, hsa-miR-3194-5p, hsa-miR-6768-5p, hsa-miR-3159, hsa-miR-4680-5p, hsa-miR-3924,
hsa-miR-4668-3p, hsa-miR-3620-3p, hsa-miR-4744, hsa-miR-4253, hsa-miR-365a-3p, hsa-miR-4672, hsa-miR-4768-5p, hsa-miR-508-5p, hsa-miR-92b-3p, hsa-miR-1910-3p, hsa-miR-320b, hsa-miR-4763-3p, hsa-miR-6499-5p, hsa-miR-6731-5p, hsa-miR-548i, hsa-miR-4524b-5p, hsa-miR-4662b, hsa-miR-223-3p, hsa-miR-519e-5p, hsa-miR-4487, hsa-miR-205-5p, hsa-miR-7845-5p, hsa-miR-6873-3p, hsa-miR-6131, hsa-miR-556-5p,
hsa-miR-200c-3p, hsa-miR-4793-3p, hsa-miR-372-5p, hsa-miR-6771-5p, hsa-miR-3689b-5p, hsa-miR-1-3p, hsa-miR-4704-3p, hsa-miR-4467, hsa-miR-202-5p, hsa-miR-6071, hsa-miR-7160-5p, hsa-miR-4795-5p, hsa-miR-1470, hsa-miR-196b-5p, hsa-miR-325, hsa-miR-4313, hsa-miR-522-5p, hsa-miR-2116-5p, hsa-miR-6512-3p, hsa-miR-4260, hsa-miR-92a-3p, hsa-miR-944, hsa-miR-887-5p, hsa-miR-624-3p, hsa-miR-517-5p,
hsa-miR-4722-5p, hsa-miR-6720-3p, hsa-miR-4441, hsa-miR-6848-3p, hsa-miR-3945, hsa-miR-24-3p, hsa-miR-6843-3p, hsa-miR-382-5p, hsa-miR-655-3p, hsa-miR-362-3p, hsa-miR-5087, hsa-miR-4643, hsa-miR-5088-5p, hsa-miR-518d-5p, hsa-miR-4666a-5p, hsa-miR-6807-5p, hsa-miR-181b-5p, hsa-miR-4683, hsa-miR-940, hsa-miR-485-5p, hsa-miR-2276-5p, hsa-miR-518a-5p, hsa-miR-4767, hsa-miR-548as-3p, hsa-miR-1260b,
hsa-miR-939-3p, hsa-miR-4508, hsa-miR-642a-5p, hsa-miR-4657, hsa-miR-450a-2-3p, hsa-miR-4646-5p, hsa-miR-1233-5p, hsa-miR-26a-5p, hsa-miR-19b-3p, hsa-miR-4685-3p, hsa-let-7c-5p, hsa-miR-3198, hsa-miR-6810-5p, hsa-miR-196b-3p, hsa-miR-5197-5p, hsa-miR-562, hsa-miR-3664-3p, hsa-miR-6855-3p, hsa-miR-6090, hsa-miR-3127-5p, hsa-miR-769-3p, hsa-miR-510-3p, hsa-miR-4483, hsa-miR-1234-3p, hsa-miR-188-3p,
hsa-miR-423-3p, hsa-miR-8067, hsa-miR-4677-5p, hsa-miR-3977, hsa-miR-6763-5p, hsa-miR-6715a-3p, hsa-miR-367-3p, hsa-miR-4691-5p, hsa-miR-29a-5p, hsa-miR-5586-3p, hsa-miR-6749-3p, hsa-miR-141-5p, hsa-miR-495-5p, hsa-miR-629-3p, hsa-miR-3183, hsa-miR-330-5p, hsa-miR-127-5p, hsa-miR-3689e, hsa-miR-6504-3p, hsa-miR-744-3p, hsa-miR-17-5p, hsa-miR-208a-3p, hsa-miR-186-3p, hsa-miR-661, hsa-miR-6874-3p,
hsa-miR-4753-5p, hsa-miR-30c-1-3p, hsa-miR-603, hsa-miR-8084, hsa-miR-4647, hsa-miR-6832-5p, hsa-miR-106a-3p, hsa-miR-429, hsa-miR-1285-3p, hsa-miR-4433b-5p, hsa-miR-4482-3p, hsa-miR-18b-5p, hsa-miR-4774-5p, hsa-miR-5690, hsa-miR-324-5p, hsa-miR-2681-3p, hsa-miR-6789-5p, hsa-miR-373-5p, hsa-miR-183-5p, hsa-miR-6777-3p, hsa-miR-6841-5p, hsa-miR-626, hsa-miR-4777-5p, hsa-miR-451a, hsa-miR-3689b-3p,
hsa-miR-199b-3p, hsa-miR-383-3p, hsa-miR-4650-3p, hsa-miR-6809-3p, hsa-miR-4280, hsa-miR-1304-3p, hsa-miR-190a-3p, hsa-miR-136-5p, hsa-miR-2278, hsa-miR-450a-1-3p, hsa-miR-6085, hsa-miR-93-5p, hsa-miR-4671-3p, hsa-miR-4732-5p, hsa-miR-6857-5p, hsa-miR-6790-3p, hsa-miR-301a-3p, hsa-miR-6774-5p, hsa-miR-23b-5p, hsa-miR-616-5p, hsa-miR-8062, hsa-miR-526a-5p, hsa-miR-548u, hsa-miR-4435, hsa-miR-122-5p,
hsa-miR-6741-3p, hsa-miR-3689a-3p, hsa-miR-4723-3p, hsa-miR-6828-3p, hsa-miR-6819-3p, hsa-miR-548ac, hsa-miR-4256, hsa-miR-4421, hsa-miR-6074, hsa-miR-3128, hsa-miR-3689d, hsa-miR-764, hsa-miR-3652, hsa-miR-143-3p, hsa-miR-548aa, hsa-miR-548t-5p, hsa-miR-3135b, hsa-miR-4423-5p, hsa-miR-3689a-5p, hsa-miR-4314, hsa-miR-4469, hsa-miR-4772-3p, hsa-miR-5590-3p, hsa-miR-486-3p, hsa-miR-548at-3p,
hsa-miR-6839-3p, hsa-miR-8087, hsa-miR-32-3p, hsa-miR-6729-5p, hsa-miR-548ak, hsa-miR-6511a-5p, hsa-miR-6134, hsa-miR-532-3p, hsa-miR-4787-5p, hsa-miR-6132, hsa-miR-628-3p, hsa-miR-15b-5p, hsa-miR-4801, hsa-miR-196a-5p, hsa-miR-620, hsa-miR-181a-2-3p, hsa-miR-518c-5p, hsa-miR-1245b-5p, hsa-miR-6791-5p, hsa-miR-3941, hsa-miR-424-5p, hsa-miR-548c-5p, hsa-miR-3665, hsa-miR-519c-5p, hsa-miR-548c-3p,
hsa-miR-8070, hsa-miR-4470, hsa-miR-410-3p, hsa-miR-365b-5p, hsa-miR-6889-3p, hsa-miR-6499-3p, hsa-miR-4295, hsa-miR-8071, hsa-miR-5008-5p, hsa-miR-3529-5p, hsa-miR-204-3p, hsa-miR-8085, hsa-miR-1909-3p, hsa-miR-7847-3p, hsa-miR-6878-5p, hsa-miR-510-5p, hsa-miR-4786-3p, hsa-miR-1292-3p, hsa-miR-148b-5p, hsa-miR-548y, hsa-miR-3606-5p, hsa-miR-6086, hsa-miR-6513-5p, hsa-miR-1253, hsa-miR-4748,
hsa-miR-3909, hsa-miR-3692-5p, hsa-miR-5193, hsa-miR-646, hsa-miR-4286, hsa-miR-548ay-5p, hsa-miR-186-5p, hsa-miR-504-3p, hsa-miR-6787-3p, hsa-miR-4436b-3p, hsa-miR-4251, hsa-miR-4688, hsa-miR-6857-3p, hsa-miR-206, hsa-miR-155-5p, hsa-miR-548bb-5p, hsa-miR-4439, hsa-miR-3614-5p, hsa-miR-4309, hsa-miR-548d-5p, hsa-miR-548am-5p, hsa-miR-5580-3p, hsa-miR-199a-3p, hsa-miR-100-5p, hsa-miR-7703,
hsa-miR-3136-5p, hsa-miR-197-3p, hsa-miR-8082, hsa-miR-128-3p, hsa-miR-4433a-3p, hsa-miR-6780b-3p, hsa-miR-6884-5p, hsa-miR-3155b, hsa-miR-412-3p, hsa-miR-18b-3p, hsa-miR-519b-5p, hsa-miR-1260a, hsa-miR-523-5p, hsa-miR-7162-5p, hsa-miR-6836-5p, hsa-miR-4316, hsa-miR-2115-5p, hsa-miR-519d-5p, hsa-miR-6865-3p, hsa-miR-527, hsa-miR-3155a, hsa-miR-548aq-5p, hsa-miR-3929, hsa-miR-6827-5p, hsa-miR-6785-5p,
hsa-miR-6778-3p, hsa-miR-548az-5p, hsa-miR-3674, hsa-miR-301b-3p, hsa-miR-20b-3p, hsa-miR-3918, hsa-miR-548o-5p, hsa-miR-33a-5p, hsa-miR-3166, hsa-miR-130a-3p, hsa-miR-2467-3p, hsa-miR-548a-5p, hsa-miR-6778-5p, hsa-miR-4504, hsa-miR-6890-5p, hsa-miR-645, hsa-miR-760, hsa-miR-200b-3p, hsa-miR-4753-3p, hsa-miR-3142, hsa-miR-208b-3p, hsa-miR-34b-3p, hsa-miR-130b-3p, hsa-miR-548ae-5p, hsa-miR-124-3p,
hsa-miR-6768-3p, hsa-miR-4731-3p, hsa-miR-5695, hsa-miR-548ap-3p, hsa-miR-2277-3p, hsa-miR-138-2-3p, hsa-miR-6726-5p, hsa-miR-4257, hsa-miR-4649-5p, hsa-miR-6771-3p, hsa-miR-5092, hsa-miR-6851-5p, hsa-miR-383-5p, hsa-miR-337-3p, hsa-miR-6088, hsa-miR-122-3p, hsa-miR-6892-3p, hsa-miR-4524a-5p, hsa-miR-3150a-3p, hsa-miR-548w, hsa-miR-7110-3p, hsa-miR-3127-3p, hsa-miR-519a-5p, hsa-miR-4474-5p, hsa-miR-3177-5p,
hsa-miR-548ap-5p, hsa-miR-148b-3p, hsa-miR-139-3p, hsa-miR-34a-5p, hsa-miR-106b-5p, hsa-miR-6514-5p, hsa-miR-4789-5p, hsa-miR-671-5p, hsa-miR-204-5p, hsa-miR-216a-3p, hsa-miR-890, hsa-miR-3663-5p, hsa-miR-194-3p, hsa-miR-7161-5p, hsa-miR-4430, hsa-miR-3188, hsa-miR-3192-5p, hsa-miR-4653-3p, hsa-miR-548ar-5p, hsa-miR-6089, hsa-miR-4789-3p, hsa-miR-19b-2-5p, hsa-miR-18a-5p, hsa-miR-4468, hsa-miR-6801-5p,
hsa-miR-1324, hsa-miR-548au-3p, hsa-miR-377-3p, hsa-miR-1247-3p, hsa-miR-3612, hsa-miR-1251-5p, hsa-miR-7157-5p, hsa-miR-516b-3p, hsa-miR-6500-3p, hsa-miR-484, hsa-miR-4659b-5p, hsa-miR-6730-3p, hsa-miR-6746-5p, hsa-miR-548h-3p, hsa-miR-1250-3p, hsa-miR-8068, hsa-miR-5584-5p, hsa-miR-1827, hsa-miR-6127, hsa-miR-503-5p, hsa-miR-650, hsa-miR-374c-5p, hsa-miR-888-3p, hsa-miR-6083, hsa-miR-142-3p,
hsa-miR-4638-5p, hsa-miR-3129-5p, hsa-miR-4667-3p, hsa-miR-30a-5p, hsa-miR-8055, hsa-miR-6879-5p, hsa-miR-4720-5p, hsa-miR-548as-5p, hsa-miR-5192, hsa-miR-142-5p, hsa-miR-4279, hsa-miR-6883-5p, hsa-miR-4708-5p, hsa-miR-3940-5p, hsa-miR-1228-3p, hsa-miR-5011-5p, hsa-miR-20b-5p, hsa-miR-4728-5p, hsa-miR-6770-3p, hsa-miR-5000-5p, hsa-miR-449b-5p, hsa-miR-3666, hsa-miR-1307-3p, hsa-miR-4635, hsa-miR-4278,
hsa-miR-30c-2-3p, hsa-miR-3942-3p, hsa-miR-4478, hsa-let-7e-5p, hsa-miR-1290, hsa-miR-6501-5p, hsa-miR-6788-5p, hsa-miR-635, hsa-miR-549a-3p, hsa-let-7c-3p, hsa-miR-150-5p, hsa-miR-4755-3p, hsa-miR-5588-3p, hsa-miR-3170, hsa-miR-4486, hsa-miR-3914, hsa-miR-6516-5p, hsa-miR-339-5p, hsa-miR-4644, hsa-miR-548n, hsa-miR-4499, hsa-miR-559, hsa-miR-943, hsa-miR-193b-3p, hsa-miR-4668-5p,
hsa-miR-640, hsa-miR-921, hsa-miR-4306, hsa-miR-605-5p, hsa-miR-449a, hsa-miR-3529-3p, hsa-miR-8485, hsa-miR-3689f, hsa-miR-25-5p, hsa-miR-26b-5p, hsa-miR-6780a-5p, hsa-miR-877-3p, hsa-miR-3137, hsa-miR-96-3p, hsa-miR-1273h-5p, hsa-miR-1289, hsa-miR-3064-3p, hsa-miR-3191-5p, hsa-miR-4300, hsa-miR-576-3p, hsa-miR-4475, hsa-miR-766-3p, hsa-miR-4507, hsa-miR-326, hsa-miR-548au-5p,
hsa-miR-3187-5p, hsa-miR-16-5p, hsa-miR-4775, hsa-miR-4451, hsa-miR-5693, hsa-miR-8079, hsa-miR-3672, hsa-miR-4780, hsa-miR-4747-5p, hsa-miR-133a-3p, hsa-miR-548h-5p, hsa-miR-2110, hsa-miR-3667-3p, hsa-miR-5684, hsa-miR-6735-5p, hsa-miR-3185, hsa-miR-627-3p, hsa-miR-365a-5p, hsa-miR-6756-5p, hsa-miR-593-3p, hsa-miR-4325, hsa-miR-511-3p, hsa-miR-221-3p, hsa-miR-6515-3p, hsa-miR-4641,
hsa-miR-518e-5p, hsa-miR-192-5p, hsa-miR-205-3p, hsa-miR-3975, hsa-miR-7106-5p, hsa-miR-6851-3p, hsa-miR-1293, hsa-miR-6766-5p, hsa-miR-27b-5p, hsa-miR-23a-3p, hsa-miR-6830-5p, hsa-miR-6779-5p, hsa-miR-1976, hsa-miR-4292, hsa-miR-548t-3p, hsa-miR-518f-5p, hsa-miR-6808-5p, hsa-miR-9-3p, hsa-miR-377-5p, hsa-miR-4526, hsa-miR-130b-5p, hsa-miR-6817-3p, hsa-miR-125a-5p, hsa-miR-153-5p, hsa-miR-619-5p,
hsa-miR-504-5p, hsa-miR-6877-3p, hsa-miR-1245a, hsa-miR-4252, hsa-miR-6764-3p, hsa-miR-4438, hsa-miR-9-5p, hsa-miR-548j-5p, hsa-miR-3913-5p, hsa-miR-181c-5p, hsa-miR-6721-5p, hsa-miR-320a-3p, hsa-miR-516b-5p, hsa-miR-4745-5p, hsa-miR-6821-3p, hsa-miR-514a-5p, hsa-miR-192-3p, hsa-miR-3190-5p, hsa-miR-6509-3p, hsa-miR-132-3p, hsa-miR-6828-5p, hsa-miR-29b-2-5p, hsa-miR-601, hsa-miR-34c-5p, hsa-miR-5590-5p,
hsa-miR-4491, hsa-miR-4436b-5p, hsa-miR-6855-5p, hsa-miR-5002-3p, hsa-miR-6748-5p, hsa-miR-22-5p, hsa-miR-455-3p, hsa-miR-6505-3p, hsa-miR-2467-5p, hsa-miR-19a-3p, hsa-miR-6743-5p, hsa-miR-129-5p, hsa-miR-1281, hsa-miR-379-5p, hsa-miR-363-3p, hsa-miR-6890-3p, hsa-miR-182-5p, hsa-miR-7843-5p, hsa-miR-6720-5p, hsa-miR-4294, hsa-miR-371a-5p, hsa-miR-497-5p, hsa-miR-665, hsa-miR-6814-5p, hsa-miR-1277-5p,
hsa-miR-657, hsa-miR-21-5p, hsa-miR-329-3p, hsa-miR-6500-5p, hsa-miR-3138, hsa-miR-15a-5p, hsa-miR-4270, hsa-miR-4633-3p, hsa-miR-4464, hsa-miR-2114-5p, hsa-miR-25-3p, hsa-miR-6792-3p, hsa-miR-1270, hsa-miR-4695-5p, hsa-miR-516a-3p, hsa-miR-548ad-5p, hsa-miR-340-5p, hsa-miR-519d-3p, hsa-miR-93-3p, hsa-miR-4524a-3p, hsa-miR-548b-5p, hsa-miR-324-3p, hsa-miR-6754-5p, hsa-miR-4481, hsa-miR-4494,
hsa-miR-3692-3p, hsa-miR-4462, hsa-miR-1207-5p, hsa-miR-4520-3p, hsa-miR-4740-5p, hsa-miR-3922-5p, hsa-miR-6813-5p, hsa-miR-873-5p, hsa-miR-935, hsa-miR-548bb-3p, hsa-miR-33b-5p, hsa-miR-6770-5p, hsa-miR-3199, hsa-miR-3934-5p, hsa-miR-589-3p, hsa-miR-378a-5p, hsa-miR-10b-5p, hsa-miR-5572, hsa-miR-4762-5p, hsa-miR-4513, hsa-miR-30b-3p, hsa-miR-6722-3p, hsa-miR-4284, hsa-miR-215-5p, hsa-miR-6824-5p,
hsa-miR-548d-3p, hsa-miR-3156-3p, hsa-miR-590-3p, hsa-miR-6731-3p, hsa-miR-4735-3p, hsa-miR-149-3p, hsa-miR-4450, hsa-miR-6876-3p, hsa-miR-371b-5p, hsa-miR-920, hsa-miR-4761-5p, hsa-miR-5591-5p, hsa-miR-6868-5p, hsa-miR-3689c, hsa-miR-4716-5p, hsa-miR-6860, hsa-miR-23a-5p, hsa-miR-466, hsa-miR-218-5p, hsa-miR-6820-5p, hsa-miR-454-3p, hsa-miR-6871-5p, hsa-miR-6838-5p, hsa-miR-20a-5p, hsa-miR-363-5p,
hsa-miR-3681-3p, hsa-miR-3122, hsa-miR-3613-3p, hsa-miR-3120-3p, hsa-miR-6874-5p, hsa-miR-612, hsa-miR-589-5p, hsa-miR-5189-5p, hsa-miR-3622b-5p, hsa-miR-922, hsa-miR-3163, hsa-miR-7-5p, hsa-miR-4797-5p, hsa-miR-1224-3p, hsa-miR-4659b-3p, hsa-miR-4770, hsa-miR-4490, hsa-miR-4659a-3p, hsa-miR-302a-5p, hsa-miR-6824-3p, hsa-miR-6849-3p, hsa-miR-4632-5p, hsa-miR-4524b-3p, hsa-miR-6747-3p, hsa-miR-5196-5p,
hsa-miR-4768-3p, hsa-miR-6875-3p, hsa-miR-7977, hsa-miR-658, hsa-miR-7151-3p, hsa-miR-19b-1-5p, hsa-miR-6501-3p, hsa-miR-6852-3p, hsa-miR-548z, hsa-miR-4733-5p, hsa-miR-759, hsa-miR-6773-3p, hsa-miR-6745, hsa-miR-4776-3p, hsa-miR-4649-3p, hsa-miR-140-3p, hsa-miR-6862-5p, hsa-miR-4534, hsa-miR-365b-3p, hsa-miR-203b-3p, hsa-miR-6756-3p, hsa-miR-4659a-5p, hsa-miR-7159-3p, hsa-miR-4287, hsa-miR-8052,
hsa-miR-5100, hsa-miR-3133, hsa-miR-1178-5p, hsa-miR-515-5p, hsa-miR-2052, hsa-miR-335-5p, hsa-miR-6769b-3p, hsa-miR-7107-5p, hsa-miR-3660, hsa-miR-4426, hsa-miR-26a-2-3p, hsa-miR-6893-5p, hsa-miR-623, hsa-miR-195-5p, hsa-miR-1913, hsa-miR-6879-3p, hsa-miR-6833-3p, hsa-miR-181a-5p, hsa-miR-32-5p, hsa-miR-615-3p, hsa-miR-3161, hsa-miR-26a-1-3p, hsa-miR-298, hsa-miR-4799-5p, hsa-miR-6508-5p,
hsa-miR-548ay-3p, hsa-miR-4302, hsa-miR-181d-5p, hsa-miR-520c-5p, hsa-miR-5588-5p, hsa-miR-5699-3p, hsa-miR-375-3p, hsa-miR-4509, hsa-miR-455-5p

microRNA set: calcium channel activity (GO:0005262)
